ataxia-telangiectasia-like disorder 1
Xenopus tropicalis, Alliance of Genome Resources disease annotations

An autosomal recessive cerebellar ataxia that is characterized clinically by progressive cerebellar degeneration resulting in ataxia and oculomotor apraxia and that has material basis in homozygous or compound heterozygous mutation in the MRE11A gene (MRE11) on chromosome 11q21.

Identifier: DOID:0081384
Synonyms: ATLD1; MRE11-RELATED CONDITION
Parent terms: is a Ataxia Telangiectasia Like Disorder
Evidence codes: IEA electronic annotation

Associated genes (1):
- mre11 (MRE11 homolog, double strand break repair nuclease): implicated via orthology, IEA based on MRE11 (Hsa), mre11 (Dme)
